microRNA set: myosin complex (GO:0016459)
Species: Mus musculus
Database: miEAA, GO Annotations indirect mature

microRNAs (56):
mmu-miR-290a-3p, mmu-miR-467c-5p, mmu-miR-758-3p, mmu-miR-185-5p, mmu-miR-3473a, mmu-miR-466f-3p, mmu-miR-3072-3p, mmu-miR-466a-3p, mmu-miR-668-3p, mmu-miR-466n-3p, mmu-miR-297c-3p, mmu-miR-467d-3p, mmu-miR-7013-3p, mmu-miR-302d-3p, mmu-miR-124-3p, mmu-miR-568, mmu-miR-291a-3p, mmu-miR-292a-3p, mmu-miR-294-3p, mmu-miR-181a-5p, mmu-miR-200a-3p, mmu-miR-141-3p, mmu-miR-24-3p, mmu-miR-467c-3p, mmu-miR-467g,
mmu-miR-467f, mmu-miR-3572-3p, mmu-miR-19b-3p, mmu-miR-295-3p, mmu-miR-9-5p, mmu-miR-30e-5p, mmu-miR-466e-3p, mmu-miR-466d-3p, mmu-miR-223-3p, mmu-miR-7217-5p, mmu-miR-302b-3p, mmu-miR-125b-5p, mmu-miR-29b-3p, mmu-miR-741-3p, mmu-miR-301b-3p, mmu-miR-291b-3p, mmu-miR-1a-3p, mmu-miR-467b-3p, mmu-miR-467e-3p, mmu-miR-882, mmu-miR-674-5p, mmu-miR-297b-3p, mmu-miR-302a-3p, mmu-miR-467b-5p, mmu-miR-15a-5p,
mmu-miR-466q, mmu-miR-669c-3p, mmu-miR-3473d, mmu-miR-467a-5p, mmu-miR-467d-5p, mmu-miR-340-5p
